Gene set: protein-lipid complex binding
Species: Homo sapiens
Database: Harmonizome dataset GO Molecular Function Annotations
Description: Interacting selectively and non-covalently with a protein-lipid complex, any macromolecular complex that contains both protein and lipid molecules. (Gene Ontology, GO_0071814)
Link: http://amigo.geneontology.org/amigo/term/GO:0071814
Set type: molecular function
Association: gene-molecular function associations from curated gene annotations
Measurement: association by literature curation

Genes (24):
ANKRA2 APOA1 APOA2 APOE APOL2 APOL5 CD36 CDH13 COLEC12 CRP GPIHBP1 LDLR LIPC LRP8 MAPT MSR1 PCSK9 SCARB1 SCARF1 SORL1 STAB1 STAB2 THBS1 VLDLR
